Organism: Homo sapiens
Source: KEA3, ARCHS4.coexp library
Content: genes co-expressed with the kinase across public RNA-seq samples

Co-expressed genes (300):
RHBG, TMEM212, ABCC9, ZNF665, PRKN, GLIPR1L2, ZNF396, ZNF713, TMEM38A, GABPB2, SULT1B1, ATP1A4, LINC02210, WTIP, ZNF843, ZNF716, PCBD2, IZUMO2, USP8, RBM22P2, GSTO2, SPIRE2, PLA2G4C, EYS, ZNF766,
ZNF774, ZNF264, SLC24A4, OPA3, SLC14A2, CA5B, TCAF2, PXMP4, NCMAP, CFAP69, ZNF431, KIR3DX1, FBXO48, TCEANC2, GTF2IRD2, F2RL3, SFI1, GNRHR2, LYRM7, ZNF471, RDH13, ZNF891, FUT2, DMAC2L, ASPA,
ZNF556, NLRP12, FBXL20, SCLY, C2CD3, LRRC36, BCL2L15, GYG2P1, LRRC2, RPL5P32, PGBD4, MTND4P30, ORAI2, PDE11A, EFCAB12, ZNF969P, TRIM7, ZNF273, ARPIN, HYKK, MARVELD3, SPATA6L, HTN1, L2HGDH, SHISA9,
CARD14, TRIM72, MYLK3, LY6G5B, ZNF26, CFAP54, FOXL2NB, ORC6, PTGES3L, HINFP, PDE4C, ORC4, CNKSR3, PYGM, HNRNPA1P54, AMD1P4, USHBP1, GATD1, ZNF320, ZBTB8A, ACBD7, FAM221A, MS4A10, CCDC30, PCDHGA8,
ZNF527, TMEM192, TAF8, HELB, ZNF490, IL12RB1, ZDHHC24, PPP5D1P, RPP14, CHST6, TTC7B, TMEM266, PEX26, SLC52A1, ZNF785, ASB3, SRL, PRR19, SLC35A3, CFAP74, CYB5R5, SCAND2P, MCF2L2, ART3, OR7D2,
RILPL1, NIBAN3, RPL3L, CA5A, HEMK1, ZKSCAN3, OPRD1, ACOT11, WDPCP, CATIP, ZNF844, HAP1, ABCA9, DMC1, SLFN12L, PSPN, HERC2P8, CCDC125, ZNF850, OLA1P2, ZBTB8B, ZNF70, IDO2, PCSK7, NMNAT1,
CFAP92, NOS1, RASEF, MYOM3, KIF6, TACC2, MOGAT3, XKR9, MYH7B, MPV17L, OPHN1, XPNPEP3, ZNF726, GADL1, SLC27A5, MGAT4C, ZNF506, GEMIN6, PLEKHM1P1, GTF2IP7, ZNF554, INO80C, DENND2C, OR7E94P, ZSWIM1,
STMND1, METTL2B, DISP2, ABHD1, FAM227A, ADAMTSL3, MYOZ3, MANSC1, ODF2L, ANKRD23, FAM228B, ANKS4B, TLCD2, CDKL5, CYSLTR1, ASB11, TMEM213, AFMID, KCNK6, TSLIG3C, MTFMT, RAD51D, POLR2J3, NPFFR1, ADGRD2,
CCDC122, SPINK9, ADAMTS4, CACNA1S, C5AR2, ZNF445, ZNF8, PLIN5, KCNG4, CPAMD8, CEACAM22P, TERB1, AP4S1, ZNF383, PRSS27, KLRD1, KCTD19, AGBL1, KBTBD12, FBXO40, AGO3, TCF23, ZNF382, SLC26A8, WFDC1,
SLC36A2, ELOCP33, HCAR1, PDZD7, NUGGC, GALR1, OLA1P3, P2RX5-TAX1BP3, CCNB3P1, RPL5P11, ATP10B, ADSS1, ALG14, CLN3, CCL16, KLHL33, PKD1L2, IHO1, HRH4, ZNF101, SLC35E3, MRLN, NRAP, SNRNP35, ZNF283,
RPL5P28, CLN5, PCDHA4, SH2D3A, MEFV, KREMEN1, LHFPL5, METTL21A, MSS51, GK5, GPR82, CATSPERG, ZNF793, ZBTB25, PARP15, FCAR, PCDHB1, FAM177A1, HERC2P5, TOGARAM2, RPS6P20, ZNF674, TMEM182, CRPPA, MYCBPAP,
LRRC57, TRIM73, ST3GAL2, RNF115, RPS6KA5, MORN3, TSPAN10, DAND5, SLC51A, RSPH3, NEK5, WDR13, SPRYD4, CFLAR, BCAS4, SLC9A4, CNR2, LYPD5, TMEM236, PCDHGA6, TBXA2R, RASGRP3, MRPS17P1, CYP27C1, CHST12

Kinase: DAPK2 (death associated protein kinase 2)
